Set: multivesicular body
Species: Homo sapiens
Database: Harmonizome dataset GO Cellular Component Annotations 2025
Description: A type of late endosome in which regions of the limiting endosomal membrane invaginate to form internal vesicles; membrane proteins that enter the internal vesicles are sequestered from the cytoplasm. (Gene Ontology, GO_0005771)
Link: http://amigo.geneontology.org/amigo/term/GO:0005771
Set type: cellular component
Association: gene-cellular component associations from curated gene annotations
Measurement: association by literature curation

Genes (50):
ABCB6, APOE, ARAP1, ATP13A2, BACE1, BST2, CD63, CD79A, CHMP1A, CHMP1B, CHMP2A, CHMP2B, CHMP4B, CHMP4C, CHMP5, CHMP6, CHMP7, CRHBP, CST7, CTSH, CTSL, ECPAS, HDAC6, LAPTM4B, LRAT,
LRRK2, MBL2, NAPSA, NSG2, PGA3, PGA4, PGA5, PMEL, RAB11A, RAB27A, RAB27B, RNF103-CHMP3, SFTPA1, SFTPA2, SFTPB, SFTPC, SFTPD, SLC9A8, SORL1, STEAP3, TMEM9, TPT1, TSG101, VTA1, ZP2
